Organism: Homo sapiens
Source: Harmonizome dataset HPO Gene-Disease Associations
Set type: phenotype
Association: gene-phenotype associations by mapping disease genes to disease phenotypes
Measurement: association by data aggregation

Genes (11):
POU1F1 FGFR1 WNT3 PROKR2 LHX3 HESX1 LHX4 SOX3 OTX2 PROP1 SOX2

Gene list: septo-optic dysplasia
Underdevelopment of the optic nerve and absence of the septum pellucidum. (Human Phenotype Ontology, HP_0100842)
Link: http://compbio.charite.de/hpoweb/showterm?id=HP:0100842
